UV protection
Caenorhabditis elegans, Gene Ontology annotations

Any process in which an organism or cell protects itself from ultraviolet radiation (UV), which may also result in resistance to repeated exposure to UV.

Identifier: GO:0009650
Synonyms: ultraviolet protection
Parent terms: is a response to UV
Aspect: biological process
Evidence codes: IEA electronic annotation; IMP mutant phenotype

Genes annotated directly (2):
- csb-1 (DNA repair and recombination protein RAD54-like): involved in, IMP PMID:12095617
- polh-1 (DNA polymerase eta): involved in, IEA
